Gene list: increased nucleated erythrocyte cell number
Species: Mus musculus (genes given as human orthologs)
Database: Harmonizome dataset MPO Gene-Phenotype Associations
Description: presence of increased numbers of nucleated red blood cells at stages when these cells are normally replaced by mature, enucleated, red blood cells (Mammalian Phenotype Ontology, MP_0009395)
Link: http://www.informatics.jax.org/searches/Phat.cgi?id=MP:0009395
Set type: phenotype
Association: gene-phenotype associations from phenotyping studies of knockout mice
Measurement: association by various assays depending on phenotype

Genes (39):
PDGFRB SLC4A4 SLC7A1 SPTA1 PKLR LIG1 IKZF1 ZFP36L2 ANK1 RUNX2 KAT6A NCOR1 CCBE1 KLF1 SOCS3 RUNX1 IL6ST SLC4A1 SPTB IGF2R NFE2L1 E2F4 JMJD6 MYB RB1
CAPNS1 TTC7A SLC20A1 MAEA SIN3B FERMT3 KLF2 TMOD3 PLVAP DNASE2 DPH1 MED1 PKNOX1 JUN
